Organism: Homo sapiens
Source: Enrichr library Epigenomics Roadmap HM ChIP-seq
Set type: genes marked by a histone modification in a cell type, from ChIP-seq
Resource: http://www.roadmapepigenomics.org/

Genes (564):
ABCA1, ABCG4, ABHD12B, ABLIM3, ADAM11, ADAM23, ADAMTS1, ADAMTS14, ADAMTS3, ADAMTS7, ADAMTS8, ADAP2, ADCY4, AFAP1L1, AK4, AK4P3, ALDOB, AMPH, ANKRD50, ANXA2, ANXA2P2, AQP5, ARSJ, ART1, ATCAY,
ATOH7, ATP6V1C2, ATRNL1, B4GALNT2, B4GALT6, BAIAP2L1, BAMBI, BARHL1, BCAT1, BCO2, BEND6, BMI1, BMP6, BMPR1B, BOC, C7, CA14, CA3, CABLES1, CACNA1E, CACNB4, CALD1, CAMKV, CAMSAP2, CAP2,
CAPS2, CCDC54, CCDC63, CCKBR, CD300LD, CD302, CD34, CDH3, CDX1, CGNL1, CGREF1, CHDH, CHRDL2, CHRM4, CHRNB2, CHST1, CHST4, CLEC11A, CLEC14A, CLMN, CMA1, CNPY1, COL12A1, COL1A2, COL28A1,
COL8A1, COMMD3, COMMD3-BMI1, CPA2, CPN1, CPNE4, CPNE5, CR1, CR1L, CR2, CRH, CRNKL1, CTNNA3, CTTNBP2NL, CTXN2, CUX2, CXCL1, CXCL2, CXCL3, CXCR2, CYP11A1, CYP2S1, CYP39A1, DAPL1, DBX1,
DCHS1, DDIT4L, DEFB135, DGKZ, DIRAS2, DKK2, DKK3, DLG5, DLL4, DLX3, DNAH6, DOC2A, DPF3, DRC11, DRD2, DSG2, DUOXA2, EBF2, EBF3, EBI3, EDN3, EFHC1, EFNB3, EGLN1, EGR2,
EHF, ELAVL3, ELMOD1, ELOVL7, EPHA10, EPHB2, ERC2, ESRP1, ETV4, F2RL1, FA2H, FAM110B, FAM110D, FAM162B, FAM174B, FAM3B, FAM78B, FAM81A, FAT4, FBLN2, FETUB, FEV, FEZ1, FGA, FGB,
FGF20, FIGLA, FIGNL2, FLNC, FNDC5, FOS, FOXN4, FRMD5, FSTL1, FXYD6, FXYD6P3, FZD3, FZD4, FZD6, G0S2, GAD1, GATA2, GBX1, GCAT, GCKR, GCOM1, GDF6, GFRA2, GFRA3, GJB6,
GJC1, GKN2, GLT1D1, GMPR, GNAQ, GNAS-AS1, GNG4, GPR161, GPR62, GPR83, GPRC5B, GRB10, GRIN2D, GRIN3A, GRIN3B, GRM8, GXYLT2, HAAO, HAND1, HAP1, HAPLN1, HAS3, HBQ1, HES1, HES3,
HES5, HES7, HEYL, HFM1, HIGD1A, HOXA3, HPCA, HPGD, HS3ST1, HS3ST5, HTR1B, ICOSLG, ID1, IFIT3, IFNA1, IFNA10, IFNA13, IFNA14, IFNA16, IFNA17, IFNA2, IFNA21, IFNA4, IFNA5, IFNA6,
IFNA7, IFNA8, IGDCC3, IGFBP3, IHH, IL12RB2, IL17RB, IL17RD, INHBA, ITGBL1, ITIH2, IZUMO1, JAM2, JDP2, JPH2, JPH4, JUP, KATNAL2, KCNE3, KCNJ2, KCNJ8, KCNJ9, KCNN1, KCNT2, KIF26B,
KIRREL3, KLC3, KLF15, KLHL35, KLK10, KREMEN1, KREMEN2, KRTAP2-1, KRTAP2-2, KRTAP2-3, KRTAP2-4, KRTAP9-2, KRTAP9-3, KRTAP9-4, KRTAP9-6, KRTAP9-7, KRTAP9-8, KRTAP9-9, LAMA2, LAMA4, LAMC1, LATS2, LCA5, LGMN, LGR4,
LHX8, LIN28A, LIPG, LOX, LPAR3, LPL, LPO, LRFN5, LRGUK, LRRC10B, LRRC49, LRRK1, LYN, MACF1, MAD2L2, MAK, MAML3, MAP1A, MAP1B, MAP6, MAPK4, MAPK8IP2, MARK1, MATN3, MCAM,
MCOLN3, MEIS1, MERTK, METTL21C, MEX3A, MIR16-2, MMP24, MMP28, MNAT1, MOB3B, MPP2, MPP3, MPPED2, MRGPRX2, MRGPRX3, MS4A4A, MS4A4E, MSANTD3-TMEFF1, MT1X, MT2A, MTHFD2L, MTSS1, MTUS1, MYO10, MYO1B,
MYO1E, MYO3A, MYO5C, MYT1, MYZAP, NCAM1, NCAN, NCKAP1, NDNF, NEFH, NEK5, NETO2, NFE2, NIPAL2, NKAIN2, NKX2-3, NMS, NOTUM, NOVA2, NPHS2, NPNT, NPPB, NPPC, NPR1, NPTX1,
NPY2R, NR2F1, NRP1, NRP2, NT5C1A, OLIG1, OPRD1, OR10T2, OR1N2, OR52E4, OR6C6, OR6X1, PACSIN3, PADI2, PALM3, PALMD, PAX6, PCDH9, PCDHGA10, PCOLCE2, PCP4L1, PDC, PDE9A, PIP, PKDCC,
PLD5, PLEKHH3, PLLP, PLOD2, PNOC, PODXL, POLR2M, POMC, POPDC3, POU3F3, PPIC, PPP1R1A, PPP1R42, PPP1R9A, PREX2, PRKAA2, PRKCG, PRKG1, PRKG2, PROS1, PRR15, PRR18, PRSS35, PSD2, PTGER3,
PTGR1, PTPN14, PTPRN, PTPRU, PYGL, QRFPR, R3HCC1, RAB3C, RARB, RASAL2, RASGRF2, RASSF5, RBMS2, RDH13, RELN, RESP18, RFX6, RGS6, RIIAD1, RIMKLA, RIPPLY2, RNASE1, RNASE12, RNF150, RNF180,
RNF39, RPRM, RPS6KA2, RRAGD, RTBDN, RTKN, RTKN2, RUSC2, RXFP2, RXRG, SACK1F, SALL2, SAMD12, SAMD14, SCN8A, SCRT2, SCUBE1, SDC3, SEC14L2, SEC14L5, SEMA3F, SESTD1, SH3PXD2A, SH3PXD2B, SH3RF3,
SHC3, SHE, SHISA3, SHISA8, SHROOM3, SIX1, SIX3, SLC12A5, SLC18A1, SLC1A2, SLC1A3, SLC22A15, SLC22A23, SLC24A2, SLC25A27, SLC30A3, SLC37A2, SLC40A1, SLC44A3, SLC6A20, SLC6A4, SLC7A14, SLC8A3, SLC9A4, SLITRK1,
SLN, SMAD9, SMO, SNCB, SNX9, SOWAHB, SOX17, SOX2, SOX4, SP5, SP7, SP9, SPAG6, SPARC, SPATS1, SPATS2L, SPINK1, SPINT3, SPRR2A, SPRR2B, SPRR2D, SPRR2E, SPRR2F, SPRR2G, SPRY1,
SPRY4, SSTR2, ST6GALNAC2, ST8SIA3, STEAP2, STK33, SULT4A1, SVOP, SYN2, SYNGR1, SYT12, SYT7, TAC1, TAS2R40, TBX20, TBX3, TCP11, TLR2, TMED11P, TMEFF1, TMEFF2, TMEM145, TMEM151B, TMEM171, TMEM174,
TMEM176A, TMEM200C, TMEM215, TMEM235, TMEM74, TMT1B, TPH2, TPPP3, TPST1, TRIM54, TRIM71, TRNP1, TRPV4, TSPAN33, TTBK1, TTYH1, ULBP1, ULBP2, ULBP3, USP43, USP44, VCAN, VIPR2, VMO1, VSTM2B,
VWA3B, VWA5B1, WIF1, WNT11, WNT2B, WNT6, XKR7, ZBTB8B, ZC3H13, ZNF358, ZNF629, ZNF697, ZNF804A, ZYG11A

Set: H3K27me3 CD4 Naive Primary Cells
